Organism: Homo sapiens
Source: Harmonizome dataset CellMarker Gene-Cell Type Associations
Set type: cell type
Association: gene-cell type associations by data aggregation
Measurement: association by data aggregation

Genes (13):
- HAVCR2 (hepatitis A virus cellular receptor 2)
- FOXP3 (forkhead box P3)
- BATF (basic leucine zipper ATF-like transcription factor)
- RORC (RAR related orphan receptor C)
- IL2RA (interleukin 2 receptor subunit alpha)
- CD4 (CD4 molecule)
- TIGIT (T cell immunoreceptor with Ig and ITIM domains)
- CTLA4 (cytotoxic T-lymphocyte associated protein 4)
- CD27 (CD27 molecule)
- IL17A (interleukin 17A)
- TNFRSF4 (TNF receptor superfamily member 4)
- SELL (selectin L)
- ICOS (inducible T cell costimulator)

Gene set: Regulatory T(Treg) cell_Intestine_Human
Regulatory T(Treg) cell cell from Intestine tissue from Human (CL_0000815) (CellMarker)
